astrocyte projection (GO:0097449)
Mus musculus, miEAA, GO Annotations indirect mature

microRNAs (93):
mmu-miR-1199-5p, mmu-miR-324-3p, mmu-miR-466h-5p, mmu-miR-410-3p, mmu-miR-448-3p, mmu-miR-669i, mmu-miR-136-5p, mmu-miR-495-3p, mmu-miR-466a-3p, mmu-miR-363-5p, mmu-miR-344e-3p, mmu-miR-743a-3p, mmu-miR-511-3p, mmu-miR-466i-5p, mmu-miR-9-5p, mmu-miR-669f-3p, mmu-miR-297c-5p, mmu-miR-466d-5p, mmu-miR-541-5p, mmu-miR-882, mmu-miR-471-3p, mmu-miR-199b-3p, mmu-miR-15a-5p, mmu-miR-679-3p, mmu-miR-297a-5p,
mmu-miR-3473a, mmu-miR-340-5p, mmu-miR-1931, mmu-miR-488-3p, mmu-miR-466l-5p, mmu-miR-1896, mmu-miR-181a-5p, mmu-miR-466m-5p, mmu-miR-758-3p, mmu-miR-466f, mmu-miR-425-5p, mmu-miR-135a-5p, mmu-miR-466i-3p, mmu-miR-804, mmu-miR-466d-3p, mmu-miR-1192, mmu-miR-1943-5p, mmu-miR-1264-3p, mmu-miR-466e-3p, mmu-miR-466k, mmu-miR-7b-5p, mmu-miR-19b-3p, mmu-miR-466l-3p, mmu-let-7b-5p, mmu-miR-344d-3p,
mmu-miR-16-5p, mmu-miR-31-5p, mmu-miR-3100-3p, mmu-miR-106a-5p, mmu-miR-1955-3p, mmu-miR-3089-5p, mmu-miR-376c-3p, mmu-miR-1195, mmu-miR-377-3p, mmu-miR-421-5p, mmu-miR-335-3p, mmu-miR-466n-5p, mmu-miR-329-3p, mmu-miR-1306-5p, mmu-miR-17-5p, mmu-miR-3065-5p, mmu-miR-200b-3p, mmu-miR-34b-5p, mmu-miR-210-3p, mmu-miR-362-3p, mmu-miR-149-5p, mmu-miR-30e-5p, mmu-miR-297b-5p, mmu-miR-467g, mmu-miR-542-3p,
mmu-miR-1912-3p, mmu-miR-297b-3p, mmu-miR-669m-5p, mmu-miR-342-3p, mmu-miR-466n-3p, mmu-miR-199a-3p, mmu-miR-466j, mmu-miR-185-5p, mmu-miR-325-3p, mmu-miR-20a-5p, mmu-miR-760-5p, mmu-miR-669m-3p, mmu-miR-124-3p, mmu-miR-743b-3p, mmu-miR-669j, mmu-miR-140-5p, mmu-miR-223-3p, mmu-miR-301b-3p
